Gene list: prkar1a
Species: Homo sapiens
Database: Harmonizome dataset GeneRIF Biological Term Annotations
Description: protein kinase, cAMP-dependent, regulatory, type I, alpha. cAMP is a signaling molecule important for a variety of cellular functions. cAMP exerts its effects by activating the cAMP-dependent protein kinase, which transduces the signal through phosphorylation of different target proteins. The inactive kinase holoenzyme is a tetramer composed of two regulatory and two catalytic subunits. cAMP causes the dissociation of the inactive holoenzyme into a dimer of regulatory subunits bound to four cAMP and two free monomeric catalytic subunits. Four different regulatory subunits and three catalytic subunits have been identified in humans. This gene encodes one of the regulatory subunits. This protein was found to be a tissue-specific extinguisher that down-regulates the expression of seven liver genes in hepatoma x fibroblast hybrids. Mutations in this gene cause Carney complex (CNC). This gene can fuse to the RET protooncogene by gene rearrangement and form the thyroid tumor-specific chimeric oncogene known as PTC2. A nonconventional nuclear localization sequence (NLS) has been found for this protein which suggests a role in DNA replication via the protein serving as a nuclear transport protein for the second subunit of the Replication Factor C (RFC40). Several alternatively spliced transcript variants encoding two different isoforms have been observed. [provided by RefSeq, Jan 2013] (NCBI Entrez Gene Database, 5573)
Set type: biological term
Association: gene-biological term associations from literature-supported statements describing functions of genes
Measurement: association by literature curation

Genes (7):
BLM GNAS PDE11A PDE4D PRKACA PRKAR1A PRKAR2A
